Organism: Drosophila melanogaster
Source: Alliance of Genome Resources disease annotations
Evidence codes: IEA electronic annotation

Associated genes (1):
- Uba5 (Ubiquitin-like activating enzyme 5): implicated, CEC (P{TRiP.HMS01352}unspecified) PMID:26872069 | implicated via orthology, IEA based on UBA5 (Hsa)

Disease: autosomal recessive spinocerebellar ataxia 24
An autosomal recessive cerebellar ataxia that has material basis in homozygous or compound heterozygous mutation in the UBA5 gene on chromosome 3q22.1.
Identifier: DOID:0111615
Synonyms: SCAR24
Parent terms: is a autosomal recessive cerebellar ataxia
